GO term: RNA polymerase I core factor complex
Species: Mus musculus
Database: Gene Ontology annotations
Description: A RNA polymerase I-specific transcription factor complex that is required for the transcription of rDNA by RNA polymerase I. In yeast the complex consists of Rrn6p, Rrn7p, and Rrn11p.
Identifier: GO:0070860
Parent terms: is a RNA polymerase I transcription regulator complex
Aspect: cellular component
Evidence codes: IBA biological aspect of ancestor; IEA electronic annotation; IPI physical interaction; ISO sequence orthology

Genes annotated directly (2):
- Taf1b (TATA-box binding protein associated factor, RNA polymerase I, B): part of, IEA; IBA; ISO
- Taf1c (TATA-box binding protein associated factor, RNA polymerase I, C): part of, IPI with Tbp PMID:28893950
